Organism: Homo sapiens
Source: DSigDB
Evidence: PubChem bioassay activity

Targets (9):
- ALDH1A1 (aldehyde dehydrogenase 1 family member A1): Potency 0.0708 uM
- AR (androgen receptor): Potency 0.0049 uM; Potency 0.0119 uM; Ratio Potency (uM) 0.0814027 uM; Ratio Potency (uM) 0.119856 uM
- CYP3A4 (cytochrome P450 family 3 subfamily A member 4): Potency 15.8489 uM
- EHMT2 (euchromatic histone lysine methyltransferase 2): Potency 17.7828 uM
- ESR1 (estrogen receptor 1): Potency 0.0978 uM; Potency 0.2113 uM; Potency 0.5623 uM; Potency 0.674 uM
- HSPB1 (heat shock protein family B (small) member 1): Ratio Potency (uM) 58.3706 uM
- NFE2L2 (NFE2 like bZIP transcription factor 2): Ratio Potency (uM) 5.22391 uM; Potency 5.9553 uM; Ratio Potency (uM) 6.30812 uM; Potency 6.859 uM
- NPSR1 (neuropeptide S receptor 1): Potency 6.3096 uM
- TDP1 (tyrosyl-DNA phosphodiesterase 1): Potency 11.8856 uM

Compound: oxymetholone
